Gene set: Anterior Segment Dysgenesis
Species: Homo sapiens
Database: Enrichr library GeDiPNet 2023
Set type: genes associated with a disease
Resource: http://gedipnet.bicnirrh.res.in/

Genes (23):
- B3GLCT (beta 3-glucosyltransferase)
- CENPF (centromere protein F)
- CPAMD8 (C3 and PZP like alpha-2-macroglobulin domain containing 8)
- CRPPA (CDP-L-ribitol pyrophosphorylase A)
- CYP1B1 (cytochrome P450 family 1 subfamily B member 1)
- CYP1B1-AS1 (CYP1B1 antisense RNA 1)
- ELP4 (elongator acetyltransferase complex subunit 4)
- FKRP (fukutin related protein)
- FKTN (fukutin)
- FOXC1 (forkhead box C1)
- FOXD3 (forkhead box D3)
- FOXE3 (forkhead box E3)
- LARGE1 (LARGE xylosyl- and glucuronyltransferase 1)
- NCAPG2 (non-SMC condensin II complex subunit G2)
- PAX6 (paired box 6)
- PITX2 (paired like homeodomain 2)
- PITX3 (paired like homeodomain 3)
- POMT1 (protein O-mannosyltransferase 1)
- POMT2 (protein O-mannosyltransferase 2)
- PTCH1 (patched 1)
- PXDN (peroxidasin)
- TRIM44 (TRIM family member 44)
- WDR37 (WD repeat domain 37)
